regulation of AV node cell action potential
Mus musculus, Gene Ontology annotations

Any process that modulates the frequency, rate or extent of action potential creation, propagation or termination in an atrioventricular node myocyte. This typically occurs via modulation of the activity or expression of voltage-gated ion channels.

Identifier: GO:0098904
Synonyms: regulation of atrioventricular node cardiac muscle cell action potential; regulation of AV node cardiac muscle cell action potential
Parent terms: is a regulation of cell communication; is a regulation of cardiac muscle cell action potential
Regulates: regulates AV node cell action potential
Aspect: biological process
Evidence codes: IEA electronic annotation; IMP mutant phenotype; ISO sequence orthology

Genes annotated directly (4):
- Ank2 (ankyrin 2, brain): involved in, IMP PMID:12571597
- Cxadr (coxsackie virus and adenovirus receptor): involved in, IMP PMID:18636119
- Gja5 (gap junction protein, alpha 5): involved in, IMP PMID:10515563; IEA; ISO
- Ryr2 (ryanodine receptor 2, cardiac): involved in, IEA; ISO
